Organism: Homo sapiens
Source: Harmonizome dataset TISSUES Text-mining Tissue Protein Expression Evidence Scores
Set type: tissue
Association: protein-tissue associations from automated text-mining of biomedical literature
Measurement: association by text-mining

Genes (26):
RNASET2, PGPEP1, SLC34A2, RNASE1, RNF34, RNASEH2A, PCDH8, HOPX, PARG, RHAG, UNG, NDUFAB1, ARHGEF1, AHR, CDSN, CLU, DIABLO, IRS2, CYP1B1, LPO, AIFM1, PPY, CYP1A1, IRS1, CALB1,
IL6

Set: pup
One of the young of various animals; as a seal or rat or a dog. (BRENDA Tissue and Enzyme Source Ontology, BTO_0004377)
